Organism: Homo sapiens
Source: ChEA3 tissue library, liver
Content: genes co-expressed with the factor in samples of this tissue

Co-expressed genes (300):
FOSL1, CHCHD3P2, COTL1, CACNG6, PSMD2, GPRC5A, ACTN4, NCEH1, OR1J2, CTB-60B18.17, LIMK1, ARHGAP23, CDCA5, DAPK1, SLC35F2, TUBB, RP11-885L14.1, EEF1A1, CTB-60B18.6, EEF1G, CTB-60B18.15, FGF2, OR1Q1, RP11-365P13.6, ECEL1P2,
E2F7, SERPINB2, EIF4H, IFNWP19, HMGA1P1, GJC2, OR1J4, F3, PKM, RP11-989E6.13, ECT2, MYOF, BNIP3P3, PLAU, HMGN2P31, TK1, HMGA2, TNFRSF21, CBARP, LMNB2, GALNT3, CLIP4, DLX2, RPS6KA4, SHC3,
ECEL1P1, SFRP1, INA, HMGN2P3, PRR11, NTF6A, RGS20, IL11, RPSAP8, KIFC1, RP11-10E6.1, ICMT, ENO1, XXBAC-BPG248L24.10, CST6, VGLL1, SCRN1, LCE2A, TCF3, CLSTN1, AMOTL2, IFNA8, OSBPL3, HNRNPUL1, CAPN1,
UQCRFS1P2, MELK, ZNF114, MYH15, GSDMC, GS1-184P14.2, RPL41P2, S100A2, CFL1, HMGN2P6, SEPTIN9, PADI1, LRRN1, CCND1, CALU, EVPL, AL022397.1, ACTR3P2, AP000936.1, YWHAG, EZR, TRHDE, MAL2, FOXF1, MYLKP1,
SH2D5, PLEKHB2, ITPR3, IFNWP2, LGALS1, AC009237.16, PHF19, C6orf132, CEP55, CTB-14A14.2, PLCB3, KPNA4, NETO2, OR7E62P, ITGA2, AK5, DRAP1, IGF2BP3, PRSS41, PLK1, FJX1, USP17L14P, WNT7B, ARL14EPL, CHST3,
EPHA2, SAE1, SHCBP1, TM4SF1, PLEKHN1, DDIAS, AC009237.17, AC009238.7, CAMK2G, C10orf55, REEP3, DCTN1, ABCF2, CDCA8, GNB1, MAP7D1, LMNA, SEMA7A, AMIGO2, RP11-82H13.2, MICOS10P3, PRMT1, CD44, CEACAMP11, RP11-1166P10.1,
AC114776.1, GRK1, TSPAN14, LIPH, FOXL1, PLXNA1, CKAP2L, KHDRBS1, TPM4, RPS3, SERPINH1P1, RP13-39P12.2, PPP1R14B, VPS37B, PRKCI, TPX2, NIBAN2, APCDD1L, FRMD5, YKT6, CCDC85B, FOXD1, NCS1, NACC1, CTB-60B18.10,
KIF2C, UCK2, ARSH, TRIM28, AGRN, RPSA, ITGA3, PRDM8, AXL, MYLK2, RPL10AP2, CDK1, CCT7, BCL9L, CDCP1, TACC3, BIRC5, AC009238.8, TSC22D4, NCAPG2, PRR35, CICP19, OR7E99P, ZBTB2, FLII,
NUP93, TIMCCP1, MICB, LHB, DBN1, RP11-529A4.4, RP11-114H23.3, RAD54L, UBE2S, LINC00431, AC007919.18, EPHX4, ITGB1, HSP90AB1, ANLN, DLG5, ZWINT, MYH16, SPINDOC, NUCLEOLIN, TGFA, FOXM1, MARCHF4, TAF6, WNT10A,
LRP11, NAT14, CDC20, MTFR2, ANO4, ABCC1, RPS2, KRABD1, GIPC1, SZRD1, TACSTD2, CCT4, RP11-73M18.2, CNIH2, FEN1, HOXA5, RP11-248C1.4, CAVIN4, CHPF2, DPF1, PIMREG, IL2RA, NCCRP1, RP11-404P21.8, KIF20A,
RP11-382N13.3, ABL1, EPHB2, VANGL1, CAMSAP1, AP2M1, LUZP1, GATAD2A, MLLT10P2, ULBP3, NHSL3, TWIST2, E2F8, AC009237.11, CDR2L, QRFP, NUP205, TPD52L2, CHEK1, HOXA3, OR7E83P, AF146191.6, XXBAC-BPG170G13.31, TOR4A, SGO2,
RBMS2, HBEGF, TUBB3, SF3B2, CCNB1, UBE3C, ACTN1, SLC16A3, ANKS6, RAI1, KLHL26, DKK1, TMEM201, HNRNPUL2-BSCL2, CGB1, QSOX2, GJA3, AP2B1, DDX21, GRIN1, PSRC1, NIPAL4, GPR176, SRGAP2D, PTPN20CP

Transcription factor: HMGA1 (high mobility group AT-hook 1)
